# adenine phosphoribosyltransferase deficiency

Organism: Homo sapiens
Source: Alliance of Genome Resources disease annotations
Evidence codes: IAGP association of genotype and phenotype; IEA electronic annotation

A purine-pyrimidine metaobolic disorder characterized by the formation 2,8-dihydroxyadenine stones and renal failure secondary to intratubular crystalline precipitation and has material basis in homozygous or compound heterozygous mutation in the gene encoding adenine phosphoribosyltransferase (APRT) on chromosome 16q24.

Associated genes (1):
- APRT (adenine phosphoribosyltransferase): implicated, IAGP | implicated via orthology, IEA based on Aprt (Mmu)

Identifier: DOID:0060350
Synonyms: 2,8-Dihydroxyadenine Urolithiasis; 2,8-Dihydroxyadeninuria; APRTD; APRT Deficiency; APRT-RELATED CONDITION; APRT-RELATED DISORDERS
Parent terms: is a autosomal recessive disease; is a urolithiasis; is a purine-pyrimidine metabolic disorder
